calmodulin-dependent protein phosphatase activity
Homo sapiens, miEAA, miRPathDB GO Molecular function mature

microRNAs (1):
- hsa-miR-5699-5p
